Organism: Mus musculus
Source: DoRothEA, low-confidence levels D and E
Confidence scale: A (highest, curated) to E (lowest, predicted from motifs or co-expression)

Confidence D, negative mode of regulation (8):
Atf2, Atf5, Nos3, Sirt2, Asns, Sirt1, Cebpa, Ankrd1

Confidence D, positive mode of regulation (11):
- Git1 (GIT ArfGAP 1)
- Trf (transferrin)
- Mcl1 (myeloid cell leukemia sequence 1)
- Vegfa (vascular endothelial growth factor A)
- Map1lc3b (microtubule-associated protein 1 light chain 3 beta)
- Il6 (interleukin 6)
- Trib3 (tribbles pseudokinase 3)
- Cdk2 (cyclin dependent kinase 2)
- Slc38a2 (solute carrier family 38, member 2)
- Rtn3 (reticulon 3)
- Atg5 (autophagy related 5)

Transcription factor: Ddit3 (DNA-damage inducible transcript 3)
